Fatigue
Homo sapiens, Harmonizome dataset HuGE Navigator Gene-Phenotype Associations

A subjective feeling of tiredness characterized by a lack of energy and motivation. (Human Phenotype Ontology, HP_0012378)

Set type: phenotype
Association: gene-phenotype associations by automated GWAS curation
Measurement: genetic association by text-mining

Genes (69):
- IL6R (interleukin 6 receptor)
- MAOA (monoamine oxidase A)
- SLC29A1 (solute carrier family 29 member 1 (Augustine blood group))
- APOE (apolipoprotein E)
- ADK (adenosine kinase)
- HRAS (HRas proto-oncogene, GTPase)
- COMT (catechol-O-methyltransferase)
- PER3 (period circadian regulator 3)
- NT5C1B (5'-nucleotidase, cytosolic IB)
- FGFR1 (fibroblast growth factor receptor 1)
- HTR1A (5-hydroxytryptamine receptor 1A)
- HTR2A (5-hydroxytryptamine receptor 2A)
- FAAH (fatty acid amide hydrolase)
- IFNG (interferon gamma)
- TNF (tumor necrosis factor)
- IL1B (interleukin 1 beta)
- TSHR (thyroid stimulating hormone receptor)
- CYP2D6 (cytochrome P450 family 2 subfamily D member 6 (gene/pseudogene))
- AHCY (adenosylhomocysteinase)
- HTR3A (5-hydroxytryptamine receptor 3A)
- HTR5A (5-hydroxytryptamine receptor 5A)
- IL10 (interleukin 10)
- MET (MET proto-oncogene, receptor tyrosine kinase)
- SLC29A3 (solute carrier family 29 member 3)
- HTR3B (5-hydroxytryptamine receptor 3B)
- IL1A (interleukin 1 alpha)
- FLT4 (fms related receptor tyrosine kinase 4)
- KRAS (KRas proto-oncogene, GTPase)
- IL6 (interleukin 6)
- PKN1 (protein kinase N1)
- NRAS (NRAS proto-oncogene, GTPase)
- ADA (adenosine deaminase)
- NT5E (5'-nucleotidase ecto)
- SLC28A1 (solute carrier family 28 member 1)
- SLC28A2 (solute carrier family 28 member 2)
- DRD4 (dopamine receptor D4)
- ABCB1 (ATP binding cassette subfamily B member 1)
- ANKK1 (ankyrin repeat and kinase domain containing 1)
- FAS (Fas cell surface death receptor)
- HTR1E (5-hydroxytryptamine receptor 1E)
- ADORA1 (adenosine A1 receptor)
- HTR6 (5-hydroxytryptamine receptor 6)
- CRP (C-reactive protein)
- HTR2B (5-hydroxytryptamine receptor 2B)
- HTR2C (5-hydroxytryptamine receptor 2C)
- MTHFR (methylenetetrahydrofolate reductase)
- SLC6A4 (solute carrier family 6 member 4)
- BRAF (B-Raf proto-oncogene, serine/threonine kinase)
- EGFR (epidermal growth factor receptor)
- HTR4 (5-hydroxytryptamine receptor 4)
- ACE (angiotensin I converting enzyme)
- TYMS (thymidylate synthetase)
- SLC25A40 (solute carrier family 25 member 40)
- SERPINE1 (serpin family E member 1)
- UGT1A1 (UDP glucuronosyltransferase family 1 member A1)
- IL1RN (interleukin 1 receptor antagonist)
- SLC29A2 (solute carrier family 29 member 2)
- HFE (homeostatic iron regulator)
- ADORA2A (adenosine A2a receptor)
- HLA-DQB1 (major histocompatibility complex, class II, DQ beta 1)
- HTR7 (5-hydroxytryptamine receptor 7)
- BRCA1 (BRCA1 DNA repair associated)
- BRCA2 (BRCA2 DNA repair associated)
- CXCL8 (C-X-C motif chemokine ligand 8)
- SLCO1C1 (solute carrier organic anion transporter family member 1C1)
- SLC29A4 (solute carrier family 29 member 4)
- NR3C1 (nuclear receptor subfamily 3 group C member 1)
- FGFR2 (fibroblast growth factor receptor 2)
- FASLG (Fas ligand)
